Organism: Saccharomyces cerevisiae S288C
Source: Gene Ontology annotations
Aspect: cellular component
Evidence codes: IDA direct assay

Genes annotated directly (1):
- APJ1 (Apj1p): is active in, IDA PMID:32492414

GO term: nuclear inclusion body
An intranuclear focus at which aggregated proteins have been sequestered.
Identifier: GO:0042405
Parent terms: is a inclusion body; part of nucleus
